Disease: combined oxidative phosphorylation deficiency
Species: Drosophila melanogaster
Database: Alliance of Genome Resources disease annotations
Description: A mitochondrial metabolism disease that is characterized by growth retardation, microcephaly, hypertonia, encephalopathy, cardiomyopathy and liver dysfunction.
Identifier: DOID:0060286
Parent terms: is a mitochondrial metabolism disease
Child terms with annotated genes: combined oxidative phosphorylation deficiency 52 (1); combined oxidative phosphorylation deficiency 53 (1); combined oxidative phosphorylation deficiency 54 (1); combined oxidative phosphorylation deficiency 55 (1); combined oxidative phosphorylation deficiency 56 (1); combined oxidative phosphorylation deficiency 57 (1); combined oxidative phosphorylation deficiency 35 (1); combined oxidative phosphorylation deficiency 21 (1); combined oxidative phosphorylation deficiency 38 (1); combined oxidative phosphorylation deficiency 13 (1); combined oxidative phosphorylation deficiency 25 (1); combined oxidative phosphorylation deficiency 16 (1); combined oxidative phosphorylation deficiency 28 (1); combined oxidative phosphorylation deficiency 30 (1); combined oxidative phosphorylation deficiency 9 (1); combined oxidative phosphorylation deficiency 5 (1); combined oxidative phosphorylation deficiency 1 (1); combined oxidative phosphorylation deficiency 39 (1); combined oxidative phosphorylation deficiency 19 (1); combined oxidative phosphorylation deficiency 14 (1); combined oxidative phosphorylation deficiency 20 (2); combined oxidative phosphorylation deficiency 8 (1); combined oxidative phosphorylation deficiency 10 (1); combined oxidative phosphorylation deficiency 11 (1); combined oxidative phosphorylation deficiency 36 (1); combined oxidative phosphorylation deficiency 2 (1); combined oxidative phosphorylation deficiency 24 (1); combined oxidative phosphorylation deficiency 3 (1); combined oxidative phosphorylation deficiency 7 (1); combined oxidative phosphorylation deficiency 31 (1); combined oxidative phosphorylation deficiency 27 (1); combined oxidative phosphorylation deficiency 26 (1); combined oxidative phosphorylation deficiency 15 (1); combined oxidative phosphorylation deficiency 32 (1); combined oxidative phosphorylation deficiency 12 (1); combined oxidative phosphorylation deficiency 4 (1); combined oxidative phosphorylation deficiency 33 (1); combined oxidative phosphorylation deficiency 17 (1); combined oxidative phosphorylation deficiency 34 (1); combined oxidative phosphorylation deficiency 22 (1); combined oxidative phosphorylation deficiency 37 (3); combined oxidative phosphorylation deficiency 23 (1); combined oxidative phosphorylation deficiency 29 (3); combined oxidative phosphorylation deficiency 6 (1); combined oxidative phosphorylation deficiency 50 (1); combined oxidative phosphorylation deficiency 45 (1); combined oxidative phosphorylation deficiency 47 (1); combined oxidative phosphorylation deficiency 46 (1); combined oxidative phosphorylation deficiency 43 (1); combined oxidative phosphorylation deficiency 40 (1); combined oxidative phosphorylation deficiency 42 (1); combined oxidative phosphorylation deficiency 51 (1)
Evidence codes: IEA electronic annotation

Associated genes (4):
- mRpL39 (mitochondrial ribosomal protein L39): implicated via orthology, IEA based on MRPL39 (Hsa)
- CG14450 (uncharacterized protein): implicated via orthology, IEA based on TEFM (Hsa)
- mRpL49 (mitochondrial ribosomal protein L49): implicated via orthology, IEA based on MRPL49 (Hsa)
- CG4610 (uncharacterized protein): implicated via orthology, IEA based on Mto1 (Mmu)

Further genes annotated to more specific terms (56):
PheRS-m, GatA, ValRS, mRpS25, CG15296, ValRS-m, RNaseZ, AsnRS-m, mRpL12, PNPase, AlaRS-m, CG3719, mRpS22, mRpS16, mRpS28, mRpS7, CG31229, MetRS-m, bcn92, mEFG1, mRpS2, CG33331, CG8993, CG30100, CG8517,
mRpL3, QIL1, CG31122, mRRF2, CLS, CG1750, CG4679, CG7791, blw, rswl, CG18528, P32, GatC, CG31381, AIF, CysRS-m, CG11679, CG32281, mRpS34, CG4743, mEFTu1, CG43328, mRpS14, mRpS23, ThrRS,
GluRS-m, Nfs1, mRpL44, mldr, mEFTs, PolrMT
